Organism: Xenopus laevis
Source: Alliance of Genome Resources disease annotations
Evidence codes: IEA electronic annotation

Associated genes (29):
- anxa2.L (annexin A2 L homeolog): implicated via orthology, IEA based on ANXA2 (Hsa)
- anxa2.S (annexin A2 S homeolog): implicated via orthology, IEA based on ANXA2 (Hsa)
- cat.2.L (catalase, gene 2 L homeolog): implicated via orthology, IEA based on CAT (Hsa)
- cat.2.S (catalase, gene 2 S homeolog): implicated via orthology, IEA based on CAT (Hsa)
- cat.3.L (catalase, gene 3 L homeolog): implicated via orthology, IEA based on CAT (Hsa)
- cat.3.S (catalase, gene 3 S homeolog): implicated via orthology, IEA based on CAT (Hsa)
- cat.L (catalase, gene 1 L homeolog): implicated via orthology, IEA based on CAT (Hsa)
- col1a1.L (collagen, type I, alpha 1 L homeolog): implicated via orthology, IEA based on COL1A1 (Hsa)
- col1a1.S (collagen, type I, alpha 1 S homeolog): implicated via orthology, IEA based on COL1A1 (Hsa)
- col2a1.L (collagen, type II, alpha 1 L homeolog): implicated via orthology, IEA based on COL2A1 (Hsa)
- col2a1.S (collagen, type II, alpha 1 S homeolog): implicated via orthology, IEA based on COL2A1 (Hsa)
- f2.L (coagulation factor II, thrombin L homeolog): implicated via orthology, IEA based on F2 (Hsa)
- f2.S (coagulation factor II, thrombin S homeolog): implicated via orthology, IEA based on F2 (Hsa)
- f5.L (coagulation factor V (proaccelerin, labile factor) L homeolog): implicated via orthology, IEA based on F5 (Hsa)
- gstm1.S (glutathione S-transferase mu 1 S homeolog): implicated via orthology, IEA based on GSTM1 (Hsa)
- gstt1.L (glutathione S-transferase theta 1 L homeolog): implicated via orthology, IEA based on GSTT1 (Hsa)
- mthfr.L (methylenetetrahydrofolate reductase (NAD(P)H) L homeolog): implicated via orthology, IEA based on MTHFR (Hsa)
- mthfr.S (methylenetetrahydrofolate reductase (NAD(P)H) S homeolog): implicated via orthology, IEA based on MTHFR (Hsa)
- nos3.L (nitric oxide synthase 3 L homeolog): implicated via orthology, IEA based on NOS3 (Hsa)
- plat.L (plasminogen activator, tissue L homeolog): implicated via orthology, IEA based on PLAT (Hsa)
- proc.L (protein C, inactivator of coagulation factors Va and VIIIa L homeolog): marker via orthology, IEA based on PROC (Hsa)
- proc.S (protein C, inactivator of coagulation factors Va and VIIIa S homeolog): marker via orthology, IEA based on PROC (Hsa)
- runx2.L (RUNX family transcription factor 2 L homeolog): implicated via orthology, IEA based on RUNX2 (Hsa)
- runx2.S (RUNX family transcription factor 2 S homeolog): implicated via orthology, IEA based on RUNX2 (Hsa)
- serpinc1.L (serpin peptidase inhibitor, clade C (antithrombin), member 1 L homeolog): marker via orthology, IEA based on SERPINC1 (Hsa)
- serpinc1.S (serpin peptidase inhibitor, clade C (antithrombin), member 1 S homeolog): marker via orthology, IEA based on SERPINC1 (Hsa)
- trpv4.L (transient receptor potential cation channel, subfamily V, member 4 L homeolog): implicated via orthology, IEA based on TRPV4 (Hsa)
- trpv4.S (transient receptor potential cation channel, subfamily V, member 4 S homeolog): implicated via orthology, IEA based on TRPV4 (Hsa)
- vwf.L (von Willebrand factor L homeolog): marker via orthology, IEA based on VWF (Hsa)

Disease: osteonecrosis
An ischemic bone disease that results in necrosis located in bone.
Identifier: DOID:10159
Synonyms: aseptic necrosis; aseptic necrosis of bone; avascular necrosis of bone; bone aseptic necrosis; bone avascular necrosis; bone necroses
Parent terms: is a ischemic bone disease; is a Necrosis
Child terms with annotated genes: Femur Head Necrosis (2)
